microRNA set: Cdc73/Paf1 complex (GO:0016593)
Species: Homo sapiens
Database: miEAA, GO Annotations indirect mature

microRNAs (149):
- hsa-let-7b-5p
- hsa-let-7c-5p
- hsa-miR-100-5p
- hsa-miR-101-3p
- hsa-miR-10b-3p
- hsa-miR-1226-3p
- hsa-miR-124-5p
- hsa-miR-1262
- hsa-miR-1285-3p
- hsa-miR-1296-5p
- hsa-miR-1301-3p
- hsa-miR-135a-5p
- hsa-miR-135b-5p
- hsa-miR-142-5p
- hsa-miR-143-5p
- hsa-miR-146a-5p
- hsa-miR-146b-5p
- hsa-miR-155-5p
- hsa-miR-1827
- hsa-miR-186-5p
- hsa-miR-188-3p
- hsa-miR-193b-5p
- hsa-miR-196a-3p
- hsa-miR-196b-5p
- hsa-miR-197-3p
- hsa-miR-19b-3p
- hsa-miR-20a-5p
- hsa-miR-214-5p
- hsa-miR-217-5p
- hsa-miR-221-3p
- hsa-miR-23b-3p
- hsa-miR-24-3p
- hsa-miR-26a-5p
- hsa-miR-26b-5p
- hsa-miR-3065-5p
- hsa-miR-3122
- hsa-miR-3133
- hsa-miR-3152-3p
- hsa-miR-3170
- hsa-miR-3187-5p
- hsa-miR-320a-3p
- hsa-miR-340-5p
- hsa-miR-3609
- hsa-miR-3613-3p
- hsa-miR-3652
- hsa-miR-3672
- hsa-miR-371a-5p
- hsa-miR-371b-5p
- hsa-miR-372-5p
- hsa-miR-373-5p
- hsa-miR-3913-5p
- hsa-miR-3929
- hsa-miR-3941
- hsa-miR-411-5p
- hsa-miR-4284
- hsa-miR-4318
- hsa-miR-4427
- hsa-miR-4430
- hsa-miR-4478
- hsa-miR-4505
- hsa-miR-450a-1-3p
- hsa-miR-4635
- hsa-miR-4639-3p
- hsa-miR-4649-3p
- hsa-miR-4659a-3p
- hsa-miR-4659b-3p
- hsa-miR-466
- hsa-miR-4672
- hsa-miR-4680-3p
- hsa-miR-4701-3p
- hsa-miR-4722-5p
- hsa-miR-4733-5p
- hsa-miR-4747-5p
- hsa-miR-4762-3p
- hsa-miR-4768-3p
- hsa-miR-4786-5p
- hsa-miR-4789-3p
- hsa-miR-4797-5p
- hsa-miR-485-5p
- hsa-miR-493-3p
- hsa-miR-495-3p
- hsa-miR-509-3p
- hsa-miR-5187-3p
- hsa-miR-5189-5p
- hsa-miR-5196-5p
- hsa-miR-520g-3p
- hsa-miR-520h
- hsa-miR-542-3p
- hsa-miR-548ag
- hsa-miR-548ah-5p
- hsa-miR-548ai
- hsa-miR-548ba
- hsa-miR-5586-3p
- hsa-miR-5589-5p
- hsa-miR-5590-3p
- hsa-miR-5688
- hsa-miR-5692a
- hsa-miR-5693
- hsa-miR-570-5p
- hsa-miR-5787
- hsa-miR-6072
- hsa-miR-6076
- hsa-miR-612
- hsa-miR-615-3p
- hsa-miR-616-5p
- hsa-miR-634
- hsa-miR-6499-3p
- hsa-miR-6512-3p
- hsa-miR-6513-5p
- hsa-miR-6514-3p
- hsa-miR-656-3p
- hsa-miR-661
- hsa-miR-665
- hsa-miR-6720-5p
- hsa-miR-6736-5p
- hsa-miR-6741-5p
- hsa-miR-6742-3p
- hsa-miR-6746-5p
- hsa-miR-6771-5p
- hsa-miR-6776-5p
- hsa-miR-6797-3p
- hsa-miR-6807-3p
- hsa-miR-6808-5p
- hsa-miR-6811-3p
- hsa-miR-6812-3p
- hsa-miR-6832-5p
- hsa-miR-6842-3p
- hsa-miR-6847-3p
- hsa-miR-6849-3p
- hsa-miR-6855-5p
- hsa-miR-6860
- hsa-miR-6864-3p
- hsa-miR-6875-3p
- hsa-miR-6884-5p
- hsa-miR-6890-5p
- hsa-miR-6891-3p
- hsa-miR-6893-5p
- hsa-miR-7153-5p
- hsa-miR-7160-5p
- hsa-miR-759
- hsa-miR-766-3p
- hsa-miR-769-5p
- hsa-miR-8060
- hsa-miR-8074
- hsa-miR-873-3p
- hsa-miR-887-5p
- hsa-miR-889-5p
- hsa-miR-939-3p
- hsa-miR-940
